# Metabolic Bone Disorder

Organism: Homo sapiens
Source: DisGeNET, all sources
Class: Disease or Syndrome

Score 0.3 or more (14):
IGF1, ALPL, CYP27A1, DHCR7, ESR1, GC, KCNMA1, LRP2, MMP2, SLC20A1, ANKRD11, CTC1, CYP2R1, PHOSPHO1

Score 0.1 to 0.3 (2):
DKK1, IGF1R

Score below 0.1, mostly text-mined (50):
SOST, GLB1, PTH, IL6, TNFRSF11B, SLIT3, ADCY10, MAGEC3, HCAR2, B2M, BCL2, CA2, COL1A1, CST3, DMD, ETFA, GALNS, GCLC, HSP90AA1, LBP, LEP, MUC1, PCK2, SERPINF1, PHEX,
PIK3CA, PIK3CB, PIK3CD, PIK3CG, PRKAA1, PRKAA2, PRKAB1, MAPK8, TNF, UCN, UGCG, VEGFA, BEST1, FGF23, BECN1, TNFRSF11A, SLIT2, TRAF4, POSTN, KDM4B, SAMD4A, KDM6B, GREM1, SETD2, ADIPOR1

UMLS: C0005944
